Organism: Mus musculus
Source: Alliance of Genome Resources curated wild-type expression
Aspect: anatomical structure

Genes expressed here (36):
- Ltbp1 (latent transforming growth factor beta binding protein 1): (TS23, RNA in situ)
- Jag1 (jagged 1): (TS23, RNA in situ)
- Gpr176 (G protein-coupled receptor 176): (TS23, RNA in situ)
- Sox9 (SRY (sex determining region Y)-box 9): (TS27, RNA in situ); (TS23, immunohistochemistry) PMID:29449451; 2 more
- Pou3f3 (POU domain, class 3, transcription factor 3): (TS23, RNA in situ); (TS23, immunohistochemistry) PMID:29449451
- Lhx1 (LIM homeobox protein 1): (TS23, RNA in situ); (TS23, RNA in situ) PMID:21963425; 4 more
- Sall1 (spalt like transcription factor 1): (TS23, RNA in situ)
- Elavl1 (ELAV like RNA binding protein 1): (TS23, RNA in situ)
- Heyl (hairy/enhancer-of-split related with YRPW motif-like): (TS23, RNA in situ)
- Dll1 (delta like canonical Notch ligand 1): (TS23, RNA in situ) PMID:21963425; (TS23, RNA in situ); 2 more
- Myc (Myc proto-oncogene, bHLH transcription factor): (TS23, RNA in situ)
- Etv4 (ets variant 4): (TS23, RNA in situ)
- Bach2 (BTB and CNC homology, basic leucine zipper transcription factor 2): (TS23, RNA in situ)
- Pax2 (paired box 2): (TS23, immunohistochemistry) PMID:29449451
- Lef1 (lymphoid enhancer binding factor 1): (TS23, immunohistochemistry) PMID:29449451
- Ccdc86 (coiled-coil domain containing 86): (TS23, RNA in situ)
- Pax8 (paired box 8): (TS23, RNA in situ); (TS23, immunohistochemistry) PMID:29449451
- Bmp2 (bone morphogenetic protein 2): (TS23, RNA in situ)
- Emx2 (empty spiracles homeobox 2): (TS23, RNA in situ)
- Gm3134 (predicted gene 3134): (TS23, RNA in situ)
- Dusp6 (dual specificity phosphatase 6): (TS23, RNA in situ)
- Tfap2b (transcription factor AP-2 beta): (TS23, RNA in situ)
- Egr1 (early growth response 1): (TS23, RNA in situ)
- Id3 (inhibitor of DNA binding 3): (TS23, RNA in situ)
- Wnt4 (WNT family member 4): (TS27, RNA in situ) PMID:21963425; (TS27, RNA in situ); 1 more
- Dkk1 (dickkopf WNT signaling pathway inhibitor 1): (TS23, RNA in situ)
- Hnf1b (HNF1 homeobox B): (TS23, immunohistochemistry) PMID:29449451; (TS23, RNA in situ)
- Ccnd1 (cyclin D1): (TS23, RNA in situ); (TS23, immunohistochemistry) PMID:21963425; 1 more
- Casp4 (caspase 4, apoptosis-related cysteine peptidase): (TS23, RNA in situ)
- Cdh6 (cadherin 6): (TS23, RNA in situ)
- Cdh4 (cadherin 4): (TS27, RNA in situ) PMID:21963425; (TS23, RNA in situ) PMID:21963425
- Greb1 (gene regulated by estrogen in breast cancer protein): (TS23, RNA in situ)
- Pou3f1 (POU domain, class 3, transcription factor 1): (TS23, RNA in situ)
- Wfdc2 (WAP four-disulfide core domain 2): (TS23, RNA in situ)
- Gata3 (GATA binding protein 3): (TS27, immunohistochemistry); (TS23, immunohistochemistry)
- Bach2os (BTB and CNC homology 2, opposite strand): (TS23, RNA in situ)

Structure: distal renal vesicle
Identifier: EMAPA:31582
Parent terms: part of renal vesicle
